# activation of protein kinase C activity

Organism: Canis lupus familiaris
Source: Gene Ontology annotations
Aspect: biological process
Evidence codes: ISS sequence or structural similarity

Any process that initiates the activity of the inactive enzyme protein kinase C.

Genes annotated directly (1):
- LEP (leptin): involved in, ISS

Identifier: GO:1990051
Synonyms: PKC activation; protein kinase C activation
Parent terms: is a activation of protein kinase activity
